Gene set: abnormal branching involved in terminal bronchiole morphogenesis
Species: Mus musculus (genes given as human orthologs)
Database: Harmonizome dataset MPO Gene-Phenotype Associations
Description: anomaly in the process in which the branched structure of the terminal bronchioles are generated and organized (Mammalian Phenotype Ontology, MP_0011031)
Link: http://www.informatics.jax.org/searches/Phat.cgi?id=MP:0011031
Set type: phenotype
Association: gene-phenotype associations from phenotyping studies of knockout mice
Measurement: association by various assays depending on phenotype

Genes (7):
- VANGL2 (VANGL planar cell polarity protein 2)
- CELSR1 (cadherin EGF LAG seven-pass G-type receptor 1)
- TIMP3 (TIMP metallopeptidase inhibitor 3)
- NR3C1 (nuclear receptor subfamily 3 group C member 1)
- LOX (lysyl oxidase)
- BAG6 (BAG cochaperone 6)
- NFIB (nuclear factor I B)
